# Smith-Magenis syndrome

Organism: Rattus norvegicus
Source: Alliance of Genome Resources disease annotations
Evidence codes: IEA electronic annotation

A chromosomal deletion syndrome that is characterized by mild-to-moderate infantile hypotonia, minor skeletal anomalies, prepubertal short stature, brachydactyly, ophthalmologic and otolaryngologic abnormalities, peripheral neuropathy, developmental delay, cognitive impairment, and behavioral abnormalities that has material basis in a 3.7-Mb interstitial deletion in chromosome 17p11.2 or sometimes by mutations in the RAI1 gene in the same region.

Associated genes (2):
- Rai1 (retinoic acid induced 1): implicated via orthology, IEA based on RAI1 (Hsa), Rai1 (Mmu)
- Mfap4 (microfibril associated protein 4): implicated via orthology, IEA based on mfap4.2 (Dre)

Identifier: DOID:0060768
Synonyms: 17p11.2 microdeletion syndrome; 17p11.2 Monosomy; Chromosome 17p11.2 Deletion Syndrome; SMCR; Smith-Magenis syndrome chromosome region; SMS
Parent terms: is a chromosomal deletion syndrome; is a Chronobiology Disorders; is a Multiple Abnormalities
